positive regulation of phagocytosis, engulfment
Macaca mulatta, Gene Ontology annotations

Any process that activates or increases the frequency, rate or extent of the internalization of bacteria, immune complexes and other particulate matter or of an apoptotic cell by phagocytosis.

Identifier: GO:0060100
Parent terms: is a positive regulation of phagocytosis; is a regulation of phagocytosis, engulfment; is a positive regulation of membrane invagination
Regulates: positively regulates phagocytosis, engulfment
Child terms with annotated genes: positive regulation of engulfment of apoptotic cell (1)
Aspect: biological process
Evidence codes: IBA biological aspect of ancestor; IEA electronic annotation

Genes annotated directly (1):
- TREM2 (triggering receptor expressed on myeloid cells 2): involved in, IEA; IBA

Genes annotated directly: involved in, IEA (8):
ANO6, APPL2, C3, CD5L, F2RL1, NCKAP1L, RAB31, STAP1
